# squamous cell carcinoma cell

Organism: Homo sapiens
Source: Harmonizome dataset TISSUES Curated Tissue Protein Expression Evidence Scores
Set type: tissue
Association: protein-tissue associations by integrating evidence from manual literature curation
Measurement: association by literature curation

Carcinoma developed from squamous epithelium, having cuboid cells and characterized by keratinization and often by preservation of intercellular bridges. Initially local and superficial, the lesion may later invade and metastasize. (BRENDA Tissue and Enzyme Source Ontology, BTO_0001289)

Genes (25):
- ANLN (anillin, actin binding protein)
- FUT6 (fucosyltransferase 6)
- LHFPL6 (LHFPL tetraspan subfamily member 6)
- DGAT2L6 (diacylglycerol O-acyltransferase 2 like 6)
- MFGE8 (milk fat globule EGF and factor V/VIII domain containing)
- MFAP2 (microfibril associated protein 2)
- SUPT4H1 (SPT4 homolog, DSIF elongation factor subunit)
- TYMP (thymidine phosphorylase)
- HLA-DQB2 (major histocompatibility complex, class II, DQ beta 2)
- CDH26 (cadherin 26)
- SH2D2A (SH2 domain containing 2A)
- AKTIP (AKT interacting protein)
- MPPE1 (metallophosphoesterase 1)
- DCUN1D1 (defective in cullin neddylation 1 domain containing 1)
- FUT3 (fucosyltransferase 3 (Lewis blood group))
- BAG1 (BAG cochaperone 1)
- FGFR3 (fibroblast growth factor receptor 3)
- SERPINB3 (serpin family B member 3)
- MPZL2 (myelin protein zero like 2)
- CHMP4A (charged multivesicular body protein 4A)
- PDHA1 (pyruvate dehydrogenase E1 subunit alpha 1)
- LSP1 (lymphocyte specific protein 1)
- MYCT1 (MYC target 1)
- TAF1 (TATA-box binding protein associated factor 1)
- SNAI2 (snail family transcriptional repressor 2)
